Organism: Caenorhabditis elegans
Source: WormEnrichr library Coexpression Predicted GO Biological Process 2018
Set type: genes predicted for the term from their co-expression with genes already linked to it

Genes (58):
- apc-10 (Anaphase-promoting complex subunit 10)
- apc-11 (Anaphase-promoting complex subunit 11)
- arl-5 (ADP-ribosylation factor-like protein 5)
- bud-31 (Protein BUD31 homolog)
- C11D2.7 (PUA domain-containing protein)
- C27H6.9 (Mitochondrial genome maintenance exonuclease 1)
- cdk-1 (Cyclin-dependent kinase 1)
- cep-1 (Transcription factor cep-1)
- cku-70 (Ku domain-containing protein)
- coq-4 (Ubiquinone biosynthesis protein coq-4, mitochondrial)
- dscc-1 (Sister chromatid cohesion protein DCC1)
- E02H1.1 (putative dimethyladenosine transferase)
- elpc-3 (Elongator complex protein 3)
- elpc-4 (Elongator complex protein 4)
- eri-5 (Protein kinase domain-containing protein;Tudor domain-containing protein)
- F13B12.1 (IWS1-like protein)
- F40F8.11 (NADAR domain-containing protein)
- F45G2.9 (rRNA methyltransferase 2, mitochondrial)
- fndc-1 (FUN14 domain-containing protein fndc-1)
- gfl-1 (YEATS domain-containing protein)
- gtf-2H2C (General transcription factor IIH subunit 2)
- idi-1 (isopentenyl-diphosphate Delta-isomerase)
- isy-1 (Protein isy-1)
- kbp-2 (Mediator of RNA polymerase II transcription subunit 21)
- leo-1 (RNA polymerase-associated protein LEO1)
- M18.3 (Asparagine synthetase domain-containing protein)
- mals-1 (Mitochondrial Assembly of ribosomal Large Subunit)
- mdt-20 (Mediator of RNA polymerase II transcription subunit 20)
- mrps-21 (Mitochondrial Ribosomal Protein, Small)
- mtcu-1 (TrmE-type G domain-containing protein)
- mus-81 (Crossover junction endonuclease MUS81)
- nse-4 (Non-structural maintenance of chromosomes element 4)
- orc-5 (Origin recognition complex subunit 5 C-terminal domain-containing protein)
- pcn-1 (Proliferating cell nuclear antigen)
- pmlr-1 (FHA domain-containing protein)
- popl-5 (Ribonuclease P/MRP protein subunit POP5)
- pot-2 (Protection of telomeres homolog 2)
- prp-18 (Pre-mRNA-splicing factor 18)
- psmd-9 (putative 26S proteasome non-ATPase regulatory subunit 9)
- rde-2 (CABIT domain-containing protein;SH2 domain-containing protein)
- repo-1 (Splicing factor 3A subunit 2)
- rfc-4 (Replication factor C subunit 4)
- rpa-2 (Replication protein A C-terminal domain-containing protein)
- rpb-9 (DNA-directed RNA polymerase II subunit rpb-9)
- ruvb-1 (RuvB-like 1)
- sds-22 (Protein phosphatase 1 regulatory subunit SDS22 homolog)
- shq-1 (Protein SHQ1 homolog)
- sir-2.4 (NAD-dependent protein deacetylase sir-2.4)
- skp-1 (mammalian SKIP (Ski interacting protein) homolog)
- spt-4 (Transcription elongation factor SPT4)
- ssup-72 (RNA polymerase II subunit A C-terminal domain phosphatase ssup-72)
- sut-6 (FHA domain-containing protein)
- taf-13 (Transcription initiation factor TFIID subunit 13)
- tbg-1 (Tubulin gamma chain)
- trm-61A (tRNA (adenine(58)-N(1))-methyltransferase catalytic subunit TRMT61A)
- ubc-16 (Ubiquitin-conjugating enzyme E2 W)
- ubh-2 (Ubiquitin carboxyl-terminal hydrolase)
- ZK1127.5 (putative RNA 3'-terminal phosphate cyclase-like protein)

Set: nuclear RNA surveillance (GO:0071027)
